Organism: Caenorhabditis elegans
Source: Alliance of Genome Resources disease annotations
Evidence codes: IEA electronic annotation

Associated genes (4):
- tyr-1 (Putative tyrosinase-like protein tyr-1): implicated via orthology, IEA based on TYR (Hsa)
- tyr-2 (ShKT domain-containing protein): implicated via orthology, IEA based on TYR (Hsa)
- tyr-3 (Putative tyrosinase-like protein tyr-3): implicated via orthology, IEA based on TYR (Hsa)
- tyr-5 (Tyrosinase copper-binding domain-containing protein): implicated via orthology, IEA based on TYR (Hsa)

Disease: oculocutaneous albinism type IB
An oculocutaneous albinism that has material basis in an autosomal recessive hypomorphic mutation of TYR on chromosome 11q14.3 with retention of some residual protein activity.
Identifier: DOID:0070095
Synonyms: albinism, yellow mutant type; OCA1B; oculocutaneous albinism type 1B; yellow albinism
Parent terms: is a digenic disease; is a Oculocutaneous Albinism Type I, Temperature-Sensitive
